Organism: Homo sapiens
Source: DSigDB
Evidence: PubChem bioassay activity

Targets (6):
- ALDH1A1 (aldehyde dehydrogenase 1 family member A1): Potency 14.1254 uM
- EHMT2 (euchromatic histone lysine methyltransferase 2): Potency 3.5481 uM
- GAPDH (glyceraldehyde-3-phosphate dehydrogenase)
- HPGD (15-hydroxyprostaglandin dehydrogenase): Potency 15.8489 uM
- MAPT (microtubule associated protein tau): Potency 14.1254 uM
- VDR (vitamin D receptor): Potency 19.9526 uM

Compound: Carnosic acid
